# pergolide

Organism: Homo sapiens
Source: Probes & Drugs

Targets (36):
- ADRA1A (adrenoceptor alpha 1A): agonist; biochemical pActivity 5.9; cellular pActivity 6.48
- ADRA1B (adrenoceptor alpha 1B): agonist; biochemical pActivity 5.71
- ADRA1D (adrenoceptor alpha 1D): biochemical pActivity 6.26
- ADRA2A (adrenoceptor alpha 2A): agonist; biochemical pActivity 7.08
- ADRA2B (adrenoceptor alpha 2B): agonist; biochemical pActivity 7.08
- ADRA2C (adrenoceptor alpha 2C): agonist; biochemical pActivity 7.08
- ADRB3 (adrenoceptor beta 3): biochemical pActivity 4.68
- BLM (BLM RecQ like helicase): biochemical pActivity 7.5
- CYP2D6 (cytochrome P450 family 2 subfamily D member 6 (gene/pseudogene)): cellular pActivity 6.7
- CYP3A4 (cytochrome P450 family 3 subfamily A member 4): biochemical pActivity 4.9
- DRD1 (dopamine receptor D1): biochemical pActivity 7.3
- DRD2 (dopamine receptor D2): biochemical pActivity 7.3
- DRD3 (dopamine receptor D3): agonist; biochemical pActivity 8.45; drug target
- DRD4 (dopamine receptor D4): agonist; biochemical pActivity 8.45; drug target
- DRD5 (dopamine receptor D5): agonist; biochemical pActivity 8.45; drug target
- FFP: biochemical pActivity 4.1
- HRH1 (histamine receptor H1): biochemical pActivity 5.29
- HRH2 (histamine receptor H2): biochemical pActivity 5.42; cellular pActivity 6.02
- HTR1A (5-hydroxytryptamine receptor 1A): agonist, partial agonist; biochemical pActivity 8.7; cellular pActivity 6.61
- HTR1B (5-hydroxytryptamine receptor 1B): biochemical pActivity 6.64
- HTR1D (5-hydroxytryptamine receptor 1D): biochemical pActivity 6.64
- HTR1F (5-hydroxytryptamine receptor 1F): biochemical pActivity 6.64
- HTR2A (5-hydroxytryptamine receptor 2A): biochemical pActivity 6.64
- HTR2B (5-hydroxytryptamine receptor 2B): biochemical pActivity 6.64
- HTR2C (5-hydroxytryptamine receptor 2C): agonist, partial agonist; biochemical pActivity 6.5; cellular pActivity 6.66
- HTR3A (5-hydroxytryptamine receptor 3A): biochemical pActivity 6.64
- HTR3B (5-hydroxytryptamine receptor 3B): biochemical pActivity 6.64
- HTR4 (5-hydroxytryptamine receptor 4): biochemical pActivity 6.64
- HTR5A (5-hydroxytryptamine receptor 5A): biochemical pActivity 6.64
- HTR5BP (5-hydroxytryptamine receptor 5B, pseudogene): biochemical pActivity 6.64
- HTR6 (5-hydroxytryptamine receptor 6): biochemical pActivity 6.64
- HTR7 (5-hydroxytryptamine receptor 7): biochemical pActivity 6.64
- KCNH2 (potassium voltage-gated channel subfamily H member 2): biochemical pActivity 6.79
- OPRK1 (opioid receptor kappa 1): biochemical pActivity 4.89
- SLC6A3 (solute carrier family 6 member 3): biochemical pActivity 4.83
- SNCA (synuclein alpha): biochemical pActivity 5.1
